interstitial keratitis
Homo sapiens, Harmonizome dataset DISEASES Text-mining Gene-Disease Association Evidence Scores

Set type: disease
Association: gene-disease associations from automated text-mining of biomedical literature
Measurement: association by text-mining

Genes (22):
- PTPRJ (protein tyrosine phosphatase receptor type J)
- FBXO7 (F-box protein 7)
- PBK (PDZ binding kinase)
- B4GALNT2 (beta-1,4-N-acetyl-galactosaminyltransferase 2 (SID blood group))
- DHX9 (DExH-box helicase 9)
- CRLF1 (cytokine receptor like factor 1)
- EXTL3 (exostosin like glycosyltransferase 3)
- CCNE1 (cyclin E1)
- TGFBI (transforming growth factor beta induced)
- SMAD7 (SMAD family member 7)
- NLRP3 (NLR family pyrin domain containing 3)
- DCN (decorin)
- SERPINH1 (serpin family H member 1)
- TNC (tenascin C)
- MRAP (melanocortin 2 receptor accessory protein)
- CD79A (CD79a molecule)
- FN1 (fibronectin 1)
- IL1RN (interleukin 1 receptor antagonist)
- GFAP (glial fibrillary acidic protein)
- HSPA4 (heat shock protein family A (Hsp70) member 4)
- CD4 (CD4 molecule)
- FGF2 (fibroblast growth factor 2)
